cellular response to oxygen-containing compound (GO:1901701)
Saccharomyces cerevisiae, YeastEnrichr library GO Biological Process 2018

Set type: genes annotated to a Gene Ontology biological process

Genes (10):
- GTR2 (Gtr2p)
- ASI1 (putative ubiquitin-protein ligase ASI1)
- AZF1 (Azf1p)
- ASI2 (Asi2p)
- CST6 (Cst6p)
- YPK1 (serine/threonine protein kinase YPK1)
- NCE103 (carbonate dehydratase NCE103)
- GTR1 (Rag GTPase GTR1)
- KOG1 (ubiquitin-binding TORC1 subunit KOG1)
- ASI3 (putative ubiquitin-protein ligase ASI3)
